# amyloid-beta clearance by cellular catabolic process

Organism: Mus musculus
Source: Gene Ontology annotations
Aspect: biological process
Evidence codes: IBA biological aspect of ancestor; IDA direct assay; IEA electronic annotation; IGI genetic interaction; IMP mutant phenotype; ISO sequence orthology; ISS sequence or structural similarity

The process in which amyloid-beta is removed from extracellular brain regions by cell surface receptor-mediated endocytosis, followed by intracellular degradation.

Genes annotated directly (8):
- Abca7 (ATP-binding cassette, sub-family A member 7): involved in, IMP PMID:27472885
- Cd36 (CD36 molecule): involved in, IBA; ISO; IEA
- Ide (insulin degrading enzyme): involved in, ISO
- Ldlr (low density lipoprotein receptor): involved in, IDA (occurs in astrocyte; has input App; occurs in astrocyte; has input App) PMID:22383525
- Lrp1 (low density lipoprotein receptor-related protein 1): involved in, IDA (has input App) PMID:21289173; IMP (has input App; occurs in smooth muscle cell of the brain vasculature; has input App; occurs in smooth muscle cell of the brain vasculature) PMID:23152628; IGI with UniProtKB:P05067, UniProtKB:P49768 (occurs in cerebral cortex; part of protein catabolic process; has input App; occurs in cerebral cortex; part of protein catabolic process) PMID:24305823; IBA; 2 more
- Lrp4 (low density lipoprotein receptor-related protein 4): involved in, IEA; ISO
- Mme (membrane metallo endopeptidase): involved in, ISO; IEA
- Trem2 (triggering receptor expressed on myeloid cells 2): involved in, IMP (occurs in hippocampal formation) PMID:30617257; IMP (occurs in mature microglial cell) PMID:31134514; IMP (occurs in layer of hippocampus) PMID:31980586; ISS; 2 more

Identifier: GO:0150094
Parent terms: is a catabolic process; is a amyloid-beta metabolic process; is a amyloid-beta clearance
